microRNA set: purine nucleoside binding (GO:0001883)
Species: Homo sapiens
Database: miEAA, GO Annotations indirect mature

microRNAs (9):
- hsa-miR-1182
- hsa-miR-129-5p
- hsa-miR-4524a-3p
- hsa-miR-3674
- hsa-miR-4732-5p
- hsa-miR-24-3p
- hsa-miR-6832-5p
- hsa-miR-4524b-3p
- hsa-miR-1-3p
